Organism: Homo sapiens
Source: miEAA, GO Annotations indirect mature

microRNAs (16):
hsa-miR-125a-3p, hsa-miR-146a-5p, hsa-miR-212-5p, hsa-miR-26b-5p, hsa-miR-3189-3p, hsa-miR-335-5p, hsa-miR-378a-5p, hsa-miR-3934-5p, hsa-miR-4667-3p, hsa-miR-4764-3p, hsa-miR-640, hsa-miR-6790-3p, hsa-miR-6821-3p, hsa-miR-6865-3p, hsa-miR-6878-3p, hsa-miR-764

microRNA set: integrin alphaL-beta2 complex (GO:0034687)
